Disease: congenital myasthenic syndrome 1B
Species: Homo sapiens
Database: Rat Genome Database disease ontology annotations
Description: A congenital myasthenic syndrome characterized by defects in postsynaptic neuromuscular junctions with early-onset progressive muscle weakness that has material basis in mutation in the CHRNA1 gene on chromosome 2q.
Identifier: DOID:0110662
Synonyms: CMS1B; congenital myasthenic syndrome 1B, fast-channel
Parent terms: is a autosomal dominant disease; is a autosomal recessive disease; is a Congenital Myasthenic Syndrome, Fast-Channel
Evidence codes: IAGP association of genotype and phenotype

Genes annotated directly (1):
- CHRNA1 (cholinergic receptor nicotinic alpha 1 subunit): IAGP from ClinVar; IAGP from OMIM; IAGP from ClinVar PMID:10195214; 4 more
